Gene list: BMI (ADJUSTED FOR SMOKING BEHAVIOUR)
Species: Homo sapiens
Database: Enrichr library GWAS Catalog 2025
Set type: genes mapped to variants associated with a trait
Resource: https://www.ebi.ac.uk/gwas

Genes (73):
ADCY3 ADPGK ASB4 ATP2A1 BDNF CADM2 CALCR CCDC39 CIB4 DMXL2 ELAVL4 EPHA3 ERBB4 ETV5 FAIM2 FHIT FIGN FOXO3 FTO FUBP1 GALNT10 GNAT2 GNPDA2 GPR139 GRID1
GRP HIP1 HNF4G IFNGR1 ILRUN INO80E IRS1 KAT8 KCTD15 LINGO2 MAP2K5 MC4R MTCH2 MTIF3 NAV1 NEGR1 NOVA1 NRXN3 NT5C2 NXPE2 OLFM4 PATJ PAX2 PGPEP1 POC5
PRKD1 PRKN PTBP2 QPCTL RARB RASA2 RBM26 RMC1 SBK1 SCARB2 SEC16B SLC39A8 SOX11 TCF7L2 TFAP2B TLR4 TMEM18 TNNI3K TOMM40 TRIM66 ZBTB43 ZC3H4 ZFP64
